# UDP-galactosyltransferase activity

Organism: Mus musculus
Source: miEAA, miRPathDB GO Molecular function mature

microRNAs (1):
- mmu-miR-1960
